Relations of Homo sapiens PAFAH1B1 in MSigDB transcription factor motif sets, through Pathway Commons

PAFAH1B1 has its expression controlled by ATF1; ATF2; ATF3; ATF4; CBFA2T2; CBFA2T3; CREB1; E4F1; EGR1; ETS2; FOXJ2; GATA2; GTF2A1; GTF2A2; HMGA1; JUN; MAFG; MAZ; MEIS1; MYB; MYOD1; NFE2L1; NFE2L2; PAX2; PAX4.
PAFAH1B1 has its expression controlled by RUNX1; RUNX2; SP1; YY1.